Disease: congenital dyserythropoietic anemia type Ib
Species: Homo sapiens
Database: Rat Genome Database disease ontology annotations
Description: A congenital dyserythropoietic anemia type I that has material basis in homozygous or compound heterozygous mutation in the C15ORF41 gene on chromosome 15q14.
Identifier: DOID:0111397
Synonyms: CDAN1B; CDA, type Ib; CDIN1-RELATED CONDITION; CONGENITAL DYSERYTHROPOIETIC ANEMIA TYPE TYPE 1B
Parent terms: is a autosomal recessive disease; is a congenital dyserythropoietic anemia type I
Evidence codes: IAGP association of genotype and phenotype

Genes annotated directly (1):
- CDIN1 (CDAN1 interacting nuclease 1): IAGP from OMIM; IAGP from ClinVar PMID:23716552; IAGP from ClinVar PMID:28492532
